GO term: promoter-terminator loop anchoring activity
Species: Saccharomyces cerevisiae S288C
Database: Gene Ontology annotations
Description: Bridging together a cis-regulatory element and a terminator DNA sequences on the chromatin, holding two loop anchors together, maintaining a chromatin loop.
Identifier: GO:0140586
Synonyms: terminator-promoter loop anchoring activity
Parent terms: is a chromatin loop anchoring activity
Aspect: molecular function
Evidence codes: IMP mutant phenotype

Genes annotated directly (1):
- MLP1 (Mlp1p): enables, IMP PMID:19933151
